# Dnmt3b

Organism: Mus musculus
Source: miEAA, miRTarBase mature

microRNAs (4):
- mmu-miR-29b-3p
- mmu-miR-29a-3p
- mmu-miR-124-3p
- mmu-miR-143-5p
